GO term: mitochondrial asparaginyl-tRNA aminoacylation
Species: Bos taurus
Database: Gene Ontology annotations
Description: The process of coupling asparagine to asparaginyl-tRNA in a mitochondrion, catalyzed by asparaginyl-tRNA synthetase. In tRNA aminoacylation, the amino acid is first activated by linkage to AMP and then transferred to either the 2'- or the 3'-hydroxyl group of the 3'-adenosine residue of the tRNA.
Identifier: GO:0070145
Parent terms: is a asparaginyl-tRNA aminoacylation; is a tRNA aminoacylation for mitochondrial protein translation
Aspect: biological process
Evidence codes: ISS sequence or structural similarity

Genes annotated directly (1):
- DARS2 (aspartyl-tRNA synthetase 2, mitochondrial): involved in, ISS
